Organism: Mus musculus
Source: Alliance of Genome Resources disease annotations
Evidence codes: IEA electronic annotation

Associated genes (1):
- Stim1 (stromal interaction molecule 1): implicated via orthology, IEA based on STIM1 (Hsa)

Disease: immunodeficiency 10
A T cell and NK cell immunodeficiency characterized by onset in childhood of recurrent infections due to defective T- and NK-cell function that has material basis in homozygous mutation in the STIM1 gene on chromosome 11p15.4.
Identifier: DOID:0111970
Synonyms: CID due to STIM1 deficiency; combined immunodeficiency due to STIM1 deficiency; IMD10; Immune Dysfunction with T-Cell Inactivation due to Calcium Entry Defect 2; STIM1 deficiency
Parent terms: is a autosomal recessive disease; is a T cell and NK cell immunodeficiency; is a severe combined immunodeficiency
